regulation of protein catabolic process at postsynapse, modulating synaptic transmission
Macaca mulatta, Gene Ontology annotations

Any process that modulates synaptic transmission by regulating a catabolic process occurring at a postsynapse.

Identifier: GO:0099576
Parent terms: is a regulation of protein catabolic process; is a postsynaptic modulation of chemical synaptic transmission
Aspect: biological process
Evidence codes: IEA electronic annotation

Genes annotated directly (1):
- FBXO2 (F-box protein 2): involved in, IEA
